Organism: Homo sapiens
Source: Orphanet rare diseases and associated genes

Associated genes (1):
- NACC1 (nucleus accumbens associated 1): disease-causing germline mutation(s), PMID:28132692

Disease: Severe neurodevelopmental disorder with feeding difficulties-stereotypic hand movement-bilateral cataract
A rare pervasive developmental disorder characterized by microcephaly, profound developmental delay, intellectual disability, bilateral cataracts, severe epilepsy including infantile spasms, hypotonia, irritability, feeding difficulties leading to failure to thrive, and stereotypic hand movements. The disease manifests in infancy. Brain imaging reveals delay in myelination and cerebral atrophy.
Identifier: ORPHA:500545
Parent terms: is a Rare disease with autism; is a Monogenic disease with epilepsy; is a Rare syndromic intellectual disability without multiple congenital anomalies/dysmorphic syndrome; is a Syndromic genetic cataract; is a Syndromic cataract
